PMC9538974-JCB 202111137 TableS3.xlsx-AD16 EX527 Up Genes GO BP-Unnamed 148
Homo sapiens, Enrichr library Rummagene signatures

Study: PMC9538974
Set type: gene sets mined from supplementary tables of open-access papers
Resource: https://rummagene.com/

Labelled up (13):
- CLDN12 (claudin 12)
- DMPK (DM1 protein kinase)
- PCM1 (pericentriolar material 1)
- RGP1 (RGP1 partner of RAB6A GEF complex)
- CYSTM1 (cysteine rich transmembrane module containing 1)
- WWP2 (WW domain containing E3 ubiquitin protein ligase 2)
- SLC16A6 (solute carrier family 16 member 6)
- MAPKBP1 (mitogen-activated protein kinase binding protein 1)
- JUND (JunD proto-oncogene, AP-1 transcription factor subunit)
- AGAP3 (ArfGAP with GTPase domain, ankyrin repeat and PH domain 3)
- CBFA2T2 (CBFA2/RUNX1 partner transcriptional co-repressor 2)
- NIBAN1 (niban apoptosis regulator 1)
- SLC7A8 (solute carrier family 7 member 8)
